Gene set: shoulder girdle muscle atrophy
Species: Homo sapiens
Database: Harmonizome dataset HPO Gene-Disease Associations
Description: Amyotrophy affecting the muscles of the shoulder girdle. (Human Phenotype Ontology, HP_0003724)
Link: http://compbio.charite.de/hpoweb/showterm?id=HP:0003724
Set type: phenotype
Association: gene-phenotype associations by mapping disease genes to disease phenotypes
Measurement: association by data aggregation

Genes (7):
DES FKRP SGCB TPM3 TRIM32 TRPV4 VCP
